Organism: Macaca mulatta
Source: Gene Ontology annotations
Aspect: molecular function
Evidence codes: IBA biological aspect of ancestor; IEA electronic annotation

Genes annotated directly (4):
- LRRK2: enables, IBA; IEA
- MAP3K11: enables, IEA
- MAP3K20: enables, IEA
- MAP3K5: enables, IEA

Genes annotated directly: enables, IBA (5):
MAP3K10, MAP3K21, MAP3K9, RIPK1, RIPK2

GO term: JUN kinase kinase kinase activity
Catalysis of the reaction: JNKK + ATP = JNKK phosphate + ADP. This reaction is the phosphorylation and activation of JUN kinase kinases (JNKKs).
Identifier: GO:0004706
Synonyms: JNKKK
Parent terms: is a MAP kinase kinase kinase activity
